Organism: Macaca mulatta
Source: Gene Ontology annotations
Aspect: molecular function
Evidence codes: IEA electronic annotation

Genes annotated directly (2):
- EXO1 (exonuclease 1): enables, IEA
- FEN1: enables, IEA

Further genes annotated to more specific terms (7):
- DNA2 (DNA replication helicase/nuclease 2)
- FAN1 (FANCD2 and FANCI associated nuclease 1)
- SLC25A16 (solute carrier family 25 member 16)
- MGME1 (mitochondrial genome maintenance exonuclease 1)
- GEN1
- MUS81
- SLX1A

GO term: flap endonuclease activity
Catalysis of the cleavage of a flap structure in DNA, but not other DNA structures; processes the ends of Okazaki fragments in lagging strand DNA synthesis.
Identifier: GO:0048256
Parent terms: is a DNA endonuclease activity; is a hydrolase activity, acting on ester bonds
Child terms with annotated genes: 5'-flap endonuclease activity (8); 3'-flap endonuclease activity (1)
